# phagocytosis

Organism: Mus musculus
Source: miEAA, miRPathDB GO Biological process mature

microRNAs (3):
- mmu-miR-133b-3p
- mmu-miR-142a-5p
- mmu-miR-186-5p
